Organism: Homo sapiens
Source: Enrichr library lncHUB lncRNA Co-Expression
Set type: genes whose expression correlates most with the named gene across public RNA-seq samples
Resource: https://amp.pharm.mssm.edu/lnchub/

Genes (100):
- ACO2 (aconitase 2)
- ACSBG1 (acyl-CoA synthetase bubblegum family member 1)
- ACSS3 (acyl-CoA synthetase short chain family member 3)
- ADCY2 (adenylate cyclase 2)
- ADCY8 (adenylate cyclase 8)
- AHCYL1 (adenosylhomocysteinase like 1)
- ARL6 (ARF like GTPase 6)
- ATP6AP2 (ATPase H+ transporting accessory protein 2)
- ATP6V0A4 (ATPase H+ transporting V0 subunit a4)
- ATP6V0C (ATPase H+ transporting V0 subunit c)
- ATP6V0D2 (ATPase H+ transporting V0 subunit d2)
- ATP6V1A (ATPase H+ transporting V1 subunit A)
- ATP6V1B1 (ATPase H+ transporting V1 subunit B1)
- ATP6V1G3 (ATPase H+ transporting V1 subunit G3)
- ATPAF1 (ATP synthase mitochondrial F1 complex assembly factor 1)
- BSND (barttin CLCNK type accessory subunit beta)
- C3orf18 (chromosome 3 open reading frame 18)
- CCDC163 (CCDC163 homolog)
- CDH20 (cadherin 20)
- CDIP1 (cell death inducing p53 target 1)
- CIPC (CLOCK interacting pacemaker)
- CLCNKB (chloride voltage-gated channel Kb)
- CLDN8 (claudin 8)
- CLN8 (CLN8 transmembrane ER and ERGIC protein)
- CLNK (cytokine dependent hematopoietic cell linker)
- CR1L (complement C3b/C4b receptor 1 like)
- DAAM2 (dishevelled associated activator of morphogenesis 2)
- DGLUCY (D-glutamate cyclase)
- DMRT2 (doublesex and mab-3 related transcription factor 2)
- DTNA (dystrobrevin alpha)
- DUSP15 (dual specificity phosphatase 15)
- ERP27 (endoplasmic reticulum protein 27)
- ETNPPL (ethanolamine-phosphate phospho-lyase)
- EVI5L (ecotropic viral integration site 5 like)
- FAM107A (family with sequence similarity 107 member A)
- FBXO44 (F-box protein 44)
- FOXI1 (forkhead box I1)
- GABRG1 (gamma-aminobutyric acid type A receptor subunit gamma1)
- GALNT17 (polypeptide N-acetylgalactosaminyltransferase 17)
- GPRC5B (G protein-coupled receptor class C group 5 member B)
- GPRC6A (G protein-coupled receptor class C group 6 member A)
- HAGHL (hydroxyacylglutathione hydrolase like)
- HCN2 (hyperpolarization activated cyclic nucleotide gated potassium and sodium channel 2)
- HEPACAM2 (HEPACAM family member 2)
- HSD11B2 (hydroxysteroid 11-beta dehydrogenase 2)
- IL17D (interleukin 17D)
- INSYN1 (inhibitory synaptic factor 1)
- IQCK (IQ motif containing K)
- KATNAL2 (katanin catalytic subunit A1 like 2)
- KIF21A (kinesin family member 21A)
- KLHL3 (kelch like family member 3)
- KLK15 (kallikrein related peptidase 15)
- KRTAP5-8 (keratin associated protein 5-8)
- LAMB4 (laminin subunit beta 4)
- LIX1 (limb and CNS expressed 1)
- LOC107983987 (small integral membrane protein 34B)
- LRRC14B (leucine rich repeat containing 14B)
- LUZP2 (leucine zipper protein 2)
- MOCS1 (molybdenum cofactor synthesis 1)
- MRO (maestro)
- MUC20 (mucin 20, cell surface associated)
- NDRG2 (NDRG family member 2)
- NKX6-1 (NK6 homeobox 1)
- NRG3 (neuregulin 3)
- ODAD3 (outer dynein arm docking complex subunit 3)
- OGDHL (oxoglutarate dehydrogenase L)
- OR1L8 (olfactory receptor family 1 subfamily L member 8)
- OTUD7A (OTU deubiquitinase 7A)
- OXCT1 (3-oxoacid CoA-transferase 1)
- PACRG (parkin coregulated)
- PFKM (phosphofructokinase, muscle)
- PLCG2 (phospholipase C gamma 2)
- PLEKHB1 (pleckstrin homology domain containing B1)
- PNPLA8 (patatin like domain 8, phospholipase A2)
- POU3F4 (POU class 3 homeobox 4)
- PPM1L (protein phosphatase, Mg2+/Mn2+ dependent 1L)
- PRKAG2 (protein kinase AMP-activated non-catalytic subunit gamma 2)
- PVALB (parvalbumin)
- RAB41 (RAB41, member RAS oncogene family)
- RTP2 (receptor transporter protein 2)
- SLC4A1 (solute carrier family 4 member 1 (Diego blood group))
- SMIM34 (small integral membrane protein 34)
- SNN (stannin)
- SPARCL1 (SPARC like 1)
- SPIRE1 (spire type actin nucleation factor 1)
- SPX (spexin hormone)
- STAP1 (signal transducing adaptor family member 1)
- SYT17 (synaptotagmin 17)
- TBC1D1 (TBC1 domain family member 1)
- TBC1D14 (TBC1 domain family member 14)
- THSD7A (thrombospondin type 1 domain containing 7A)
- TMEM213 (transmembrane protein 213)
- TMEM255A (transmembrane protein 255A)
- TMEM38A (transmembrane protein 38A)
- TMEM61 (transmembrane protein 61)
- TSC22D4 (TSC22 domain family member 4)
- TSPAN5 (tetraspanin 5)
- UGT8 (UDP glycosyltransferase 8)
- YAF2 (YY1 associated factor 2)
- ZBTB47 (zinc finger and BTB domain containing 47)

Gene list: LINC01532
